intermediate filament cytoskeleton
Gallus gallus, Gene Ontology annotations

Cytoskeletal structure made from intermediate filaments, typically organized in the cytosol as an extended system that stretches from the nuclear envelope to the plasma membrane. Some intermediate filaments run parallel to the cell surface, while others traverse the cytosol; together they form an internal framework that helps support the shape and resilience of the cell.

Identifier: GO:0045111
Parent terms: is a cytoskeleton
Child terms with annotated genes: intermediate filament (156); neurofilament cytoskeleton (1); postsynaptic intermediate filament cytoskeleton (4); presynaptic intermediate filament cytoskeleton (2)
Aspect: cellular component
Evidence codes: IEA electronic annotation

Genes annotated directly: located in, IEA (16):
- DISC1 (disrupted in schizophrenia 1)
- RLTPR (RGD motif, leucine rich repeats, tropomodulin domain and proline-rich containing)
- SYNE2 (spectrin repeat containing nuclear envelope protein 2)
- GFAP (glial fibrillary acidic protein)
- KATNAL2 (katanin catalytic subunit A1 like 2)
- VIM (vimentin)
- A0A8V0YZ16
- SESTD1 (SEC14 and spectrin domain containing 1)
- DST (dystonin)
- SYNM (synemin)
- PRKCE (protein kinase C epsilon)
- KRT80 (keratin 80)
- ZNF131 (zinc finger protein 131)
- LOC121109863 (microtubule-actin cross-linking factor 1-like)
- KRT13 (keratin 13)
- KRT24 (keratin 24)

Further genes annotated to more specific terms (148):
121107573, 121107576, A0A8V0X889, A0A8V0Z3T2, A0A8V0ZLA7, A0A8V0ZMG0, A0A8V0ZNK1, A0A8V0ZNR3, A0A8V0ZYG9, A0A8V0ZZB9, A0A8V1A0P2, A0A8V1A1G3, A0A8V1A4P5, A0A8V1A6C9, A0A8V1A8U0, A0A8V1A9J3, A0A8V1A9T1, A0A8V1AA44, A0A8V1ADY3, A0A8V1AEJ5, A0A8V1AFB5, A0A8V1AFF4, A0A8V1AGX7, A0A8V1AHR0, A0A8V1AJ49,
BFSP1, BFSP2, CBP1A1, CBP1A2, CBP1A3, CBP1A4, CBP1A7, CBP1B1, CBP1B2, CBP2A1, CBP2B1, CBP2D1, CBP2F1, CBP2G1, CBP2H1, CBP2I1, CBP2J1, CBP2K1, CBP2L1, CBP2M1, CBP2N1, CBP2P1C, CBP2Q1M, CBP3A1, CBP3A2,
CBP3B1, CBP3B2, CBP3B4B, CBP4B1A, CBP5B1, CBP5C1, CBP6A1, CBP6B1, CBP6D1, CBP6E1, CBP6F1, CBP6L1, CBP6O1C, CBP6P1A, CBP6P1F, CBP6Q1I, CBP6R1D, CBP7E1, CBP7K1, CBP8A1, CBP8A3B, CBP8B1, CBP8D2B, CBP8E1B, CBP8V1B,
CBP8V3C, CLDN11, CSNK1A1, DES, DSP, E1C3X5, EDBETA, EIF6, EVPL, FBF1, GPER1, JUP, KRT10, KRT14, KRT17, KRT18, KRT23, KRT3, KRT40, KRT5, KRT6A, KRT7, KRT75, KRT75L1, KRT75L2,
KRT75L4, KRT8, KRT9, LDLRAP1, LMNB1, LOC100857659, LOC100858797, LOC107050955, LOC107054158, LOC107055419, LOC112529929, LOC112533192, LOC121106522, LOC121107569, LOC121107570, LOC121107573, LOC121107574, LOC121107692, LOC121112208, LOC121113478, LOC124418108, LOC396480, LOC426913, LOC431300, LOC431325,
LOC768978, LOC769139, LOC771995, MACF1, MNS1, NEFH, NEFL, NEFM, NES, P02450, P04458, P04459, P20307, P20308, PKP2, PPL, PRPH, RAD51, SACK1H, SLC1A4, TCHP, TLK2, UPP2
